Organism: Homo sapiens
Source: Harmonizome dataset Pathway Commons Protein-Protein Interactions
Set type: interacting protein
Association: protein-protein associations from low-throughput or high-throughput protein-protein interaction data
Measurement: association by data aggregation

Genes (313):
ABCA1, ABCA9, ABCB1, ABRA, ACACA, ACACB, ACTC1, ADAMTS20, ADNP, AGK, AGPAT1, AHNAK, AHNAK2, AIFM2, AJAP1, ALPK3, ANLN, AP4B1, ARFGAP1, ARG1, ARID4B, ARID5B, ATM, ATP5F1C, ATP5PO,
ATP6V1D, BAHCC1, BICRA, BPTF, BRD10, BRWD1, BUB1, C4A, CACNA1G, CALCOCO2, CALD1, CAVIN3, CBFB, CCM2L, CDC26, CDC42EP1, CDK5RAP2, CDV3, CENPV, CEP170, CEP55, CFAP91, CFL1, CHAF1B, CKAP4,
CLSTN1, CNOT11, CNOT4, CNTN5, CPSF2, CROCC, CSF1, CSMD2, CTBP1, CTR9, CYBA, CYP2U1, DACT1, DDX24, DDX47, DDX51, DENND3, DENND6B, DHX58, DIP2B, DIRAS2, DNAH8, DNAJB12, DPM1, DUSP15,
DYNC1LI1, DYNLRB1, EHHADH, ELFN1, EP400, EPC1, ERBIN, ERP44, ETV3, ETV6, EXOSC1, FAF2, FAM117B, FANCM, FASTKD1, FERMT3, FLNA, FN1, FOSL2, FOXC2, FRMD6, FRMPD4, FZD10, FZR1, GABRR1,
GEMIN5, GFPT1, GPR158, GSK3B, GTF3C4, H1-1, H2AC4, H2AZ1, H2BC14, H3-3A, HADHB, HCFC2, HIRA, HK1, HNRNPC, HOXA10, HOXB5, HSD17B4, HSPB1, IGF2BP2, IL16, IL1B, IMMT, INSM1, ITGAL,
JUN, KALRN, KANK2, KARS1, KCNG3, KIAA0319, KIF12, KIF20B, KITLG, KLF10, KMT2A, LBX2, LCN12, LGALS1, LGALS7B, LIMS1, LOX, LRP1B, LUZP1, MAGEB10, MAGI1, MAP1A, MAP3K1, MAP3K5, MAP3K7,
MAP7D1, MAST4, MATN4, MAX, MCF2L2, MCM4, MCTP2, MED12L, MFHAS1, MIB1, MIDEAS, MRGBP, MRPL14, MRTFA, MTRF1, MUC3A, MUC5AC, MYC, MYO18A, MYO1D, NAIP, NAV3, NCOR1, NCOR2, NFIL3,
NOMO2, NPC1L1, NPR1, NPTX2, NRDC, NRF1, NUP98, OBSCN, OPHN1, OTUD4, PADI2, PALD1, PCBP2, PDHA2, PDLIM4, PDS5B, PFDN2, PGD, PHF20, PHF6, PITX2, PKM, PLA2G4A, PLEKHH1, PLOD2,
PML, POLG, POLR3A, POP4, PPA2, PPIP5K2, PPP2R3B, PREX2, PRG4, PRKAR1B, PRR11, PRRC2A, PSMA3, PSMC1, PSMD2, PTBP1, QPCTL, RAB11FIP5, RAD50, RAG1, RALGAPA1, RBFA, RBFOX2, RBM10, RBM39,
RFX7, RIMS2, RPL26L1, RPP30, RPRD2, RPS16, RPS2, RPS21, RPS27L, RRM1, RRP1B, RUNX1, RUNX2, SACS, SAMD9L, SBNO2, SDF4, SDHA, SEC11C, SERPINH1, SETX, SGO2, SH3RF1, SHANK2, SHE,
SIPA1L3, SLC25A10, SMARCA5, SMC6, SMTN, SMYD4, SNRPD2, SNRPF, SNX19, SPATA31H1, SQOR, ST6GALNAC6, SUCLG1, SUCLG2, SYNE1, TAF2, TBL2, TDG, TENM2, TEX2, TMEM131L, TMPRSS11A, TNFRSF18, TNPO1, TNR,
TNS2, TPH1, TPP1, TRABD2A, TRAK1, TRAP1, TRPM1, TRRAP, TUBA4A, TUBB3, TUBB6, TUFM, TXN, UBA1, UBA52, UBC, UBTF, UQCRFS1, USP10, USP36, USP48, WDFY3, WIPF1, XKRX, XYLT1,
YAF2, ZBTB18, ZBTB40, ZC3H18, ZC3H7B, ZFHX3, ZNF106, ZNF354B, ZNF541, ZNF586, ZNF703, ZNF740, ZZEF1

Set: CLEC11A
C-type lectin domain family 11, member A. This gene encodes a member of the C-type lectin superfamily. The encoded protein is a secreted sulfated glycoprotein and functions as a growth factor for primitive hematopoietic progenitor cells. An alternative splice variant has been described but its biological nature has not been determined. [provided by RefSeq, Jul 2008] (NCBI Entrez Gene Database, 6320)
Link: http://www.ncbi.nlm.nih.gov/gene/6320
